# glycogen phosphorylase activity

Organism: Caenorhabditis elegans
Source: Gene Ontology annotations
Aspect: molecular function
Evidence codes: IBA biological aspect of ancestor; IEA electronic annotation

Catalysis of the reaction: glycogen + phosphate = maltodextrin + alpha-D-glucose 1-phosphate.

Genes annotated directly (1):
- pygl-1 (Alpha-1,4 glucan phosphorylase): enables, IEA; IBA

Identifier: GO:0008184
Parent terms: is a 1,4-alpha-oligoglucan phosphorylase activity
